# sno(s)RNA-containing ribonucleoprotein complex

Organism: Xenopus tropicalis
Source: Gene Ontology annotations
Aspect: cellular component
Evidence codes: IBA biological aspect of ancestor; IEA electronic annotation; ISS sequence or structural similarity

A ribonucleoprotein complex that contains an RNA molecule of the snoRNA family and associated proteins. Many are involved in a step of processing of rRNA molecules: cleavage, 2'-O-methylation, or pseudouridylation, but other RNA types can be targets as well. The majority fall into one of two classes, box C/D type or box H/ACA type, which are conserved across eukaryotes and archaea. Other members include the telomerase RNA and the ribonuclease MRP RNA.

Genes annotated directly (4):
- naf1 (nuclear assembly factor 1 ribonucleoprotein): part of, IEA; IBA
- lsm6 (LSM6 homolog, U6 small nuclear RNA and mRNA degradation associated): part of, IBA
- mphosph10 (M-phase phosphoprotein 10 (U3 small nucleolar ribonucleoprotein)): part of, IEA
- nhp2 (NHP2 ribonucleoprotein): part of, ISS

Further genes annotated to more specific terms (15):
dkc1, fbl, gar1, nop10, nop56, nop58, pop1, pop4, pop5, pop7, rpp25, rpp25l, rpp38, rpp40, snu13

Identifier: GO:0005732
Parent terms: is a ribonucleoprotein complex
Child terms with annotated genes: ribonuclease MRP complex (8); box H/ACA RNP complex (4); box C/D RNP complex (4)
